Organism: Danio rerio
Source: Alliance of Genome Resources disease annotations
Evidence codes: IEA electronic annotation; TAS traceable author statement

Associated genes (5):
- mcoln2 (mucolipin TRP cation channel 2): implicated via orthology, IEA based on Trpml (Dme), cup-5 (Cel)
- mcoln3a (mucolipin TRP cation channel 3a): implicated via orthology, IEA based on Trpml (Dme), cup-5 (Cel)
- mcoln3b (mucolipin TRP cation channel 3b): implicated via orthology, IEA based on Trpml (Dme), cup-5 (Cel)
- mcoln1a (mucolipin TRP cation channel 1a): implicated, TAS (hkz13) PMID:30897512 | implicated via orthology, IEA based on MCOLN1 (Hsa), Mcoln1 (Mmu)
- mcoln1b (mucolipin TRP cation channel 1b): implicated via orthology, IEA based on MCOLN1 (Hsa), Mcoln1 (Mmu), Trpml (Dme), cup-5 (Cel)

Disease: mucolipidosis type IV
A mucolipidosis that is characterized by delayed development and vision impairment that worsens over time.
Identifier: DOID:0080490
Synonyms: ML4; ML IV; Mucolipidosis IV; mucolipidosis type 4; type IV mucolipidoses
Parent terms: is a mucolipidosis
